# regulation of DNA-templated DNA replication

Organism: Homo sapiens
Source: Gene Ontology annotations
Aspect: biological process
Evidence codes: IEA electronic annotation

Any process that modulates the rate, frequency, or extent of DNA-templated DNA replication, the process in which new strands of DNA are synthesized.

Genes annotated directly (1):
- CDT1 (chromatin licensing and DNA replication factor 1): involved in, IEA

Further genes annotated to more specific terms (44):
AGER, CUL4A, INO80, CDC7, E2F8, BCL6, RBX1, TICRR, MCM5, MCM4, GMNC, MCM3, CUL2, ELOB, DYNLL1, ELOC, ATRX, ENDOG, TIPIN, NBN, E2F7, MCM7, FBXO5, AICDA, SSBP1,
DDB1, GMNN, MCM2, TIMELESS, LIG3, SLFN11, LRR1, MCM6, KAT7, DBF4, NUGGC, DACH1, WIZ, METTL4, WRNIP1, DTL, MCIDAS, CUL4B, DBF4B

Identifier: GO:0090329
Synonyms: regulation of DNA-dependent DNA replication
Parent terms: is a regulation of DNA replication
Regulates: regulates DNA-templated DNA replication
Child terms with annotated genes: regulation of DNA-templated DNA replication initiation (19); regulation of DNA endoreduplication (3); regulation of nuclear cell cycle DNA replication (12); regulation of mitochondrial DNA replication (4); negative regulation of DNA-templated DNA replication (14); positive regulation of DNA-templated DNA replication (11)
